Organism: Danio rerio
Source: FishEnrichr library Phenotype GeneRIF
Set type: genes linked to the term through PubMed papers that mention both

Genes (11):
- cldn5a (claudin 5a)
- foxj1a (forkhead box J1a)
- spaw (southpaw)
- her12 (hairy-related 12)
- mustn1a (musculoskeletal, embryonic nuclear protein 1a)
- 192346
- enpp2 (ectonucleotide pyrophosphatase/phosphodiesterase 2)
- ndr1 (nodal-related 1)
- gdf3 (growth differentiation factor 3)
- klf8 (KLF transcription factor 8)
- mustn1b (musculoskeletal, embryonic nuclear protein 1b)

Gene list: Kupffer's vesicle
